# KCNAB1-AS2

Organism: Homo sapiens
Source: Enrichr library lncHUB lncRNA Co-Expression
Set type: genes whose expression correlates most with the named gene across public RNA-seq samples
Resource: https://amp.pharm.mssm.edu/lnchub/

Genes (100):
ALMS1, OR51F2, TAS2R3, SPIN2A, POTEM, DMXL1, NFIA, FOXP1, OR2A2, OR5P3, KMT2C, SPDYE2B, OR51D1, OR51M1, FAT3, OR2D3, ELK4, ZNF473, MMP9, OR2D2, YJEFN3, OR52I2, OR1L4, ZNF589, MBD5,
PRDM2, SETBP1, GPR52, CDR1, C1QTNF7, TNRC6B, OR52D1, C21orf140, ASH1L, SPDYE21, OR52B6, CRISPLD2, OR11H1, HELZ, OR5P2, ZNF462, PHC3, GCM2, ETDC, POTEG, OR2A12, OR2T11, TAS2R39, OR51T1, KMT2E,
POU5F2, GPR21, CIMAP1A, OR2C3, KIAA1210, OR1L6, PRSS48, OR14A2, PNPLA7, USF3, SHPRH, ZFHX3, ZNF483, GARIN6, DIP2C-AS1, PATE3, PLBD2, ZNF587B, C11orf65, OR11H12, GTF2A1L, ADAM20, SPDYE16, EPHA3, POTEH,
STX17, ATF7, OR51I2, OCLM, ANKRD36B, OR51C1, PBOV1, OR51A7, BTBD18, OR11H2, STON1-GTF2A1L, OR52H1, OR51S1, ZBTB20, LPP, SPATA31G1, UBN2, KMT2A, LOC102723451, FAT4, SLC35G6, EDDM13, TRPC4, TAS2R4, SLC8A1
